# negative regulation of multicellular organism growth

Organism: Bos taurus
Source: Gene Ontology annotations
Aspect: biological process
Evidence codes: IEA electronic annotation; ISS sequence or structural similarity

Any process that stops, prevents, or reduces the frequency, rate or extent of growth of an organism to reach its usual body size.

Genes annotated directly (2):
- GDF15 (growth differentiation factor 15): involved in, IEA
- GNAS (GNAS complex locus): involved in, ISS

Identifier: GO:0040015
Synonyms: negative regulation of body growth; negative regulation of body size
Parent terms: is a regulation of multicellular organism growth; is a negative regulation of developmental growth; is a negative regulation of multicellular organismal process
Regulates: negatively regulates multicellular organism growth
